# Atrial septal defect

Organism: Homo sapiens
Source: Human Protein Atlas

Genes (8):
- ACTC1 (actin alpha cardiac muscle 1)
- CITED2 (Cbp/p300 interacting transactivator with ED-rich tail 2)
- GATA4 (GATA binding protein 4)
- GATA6 (GATA binding protein 6)
- MYH6 (myosin heavy chain 6)
- NKX2-5 (NK2 homeobox 5)
- TBX20 (T-box transcription factor 20)
- TLL1 (tolloid like 1)
